# ESR2 (estrogen receptor 2)

Organism: Homo sapiens
Source: ChEA3 tissue library, breast
Content: genes co-expressed with the factor in samples of this tissue

Co-expressed genes (300):
GH1, ATP6V1G1P2, EZHIP, STS, PLAC1, SYBU, YWHAEP1, RP11-1134I14.6, UBE2QL1, CASTOR1, RHOXF1P3, FAM222A, NEUROD4, OR11N1P, RHOXF1P1, IL17RB, FAM25A, RP1-130H16.18, CIMIP4, RP11-848D3.4, UGT3A2, ATP6AP1, FREM2, RAB31, VN1R87P,
VMO1, RAB39B, RBBP7, RTL9, ZNF729, ELF1, OTOF, ZNF209P, B3GALT5, WFS1, RAB24, RELL2, TMEM164, PIK3R3, SLC19A2, PKIB, HAUS1P2, PPP2R2C, DNAJC12, PIGG, PCDHA6, EOLA1, RPS2P5, AP1B1, PREB,
RPL7P29, NUDT16L1, FOLH1, LAPTM4B, TENM1, MSRB1, CABCOCO1, KIF21A, CASP7, RP11-506K19.1, ENOX2, ZNF676, ARSH, EOLA2, GRIP1, C3orf52, RET, TDG, GPR50, TMED3, VN1R85P, RP11-724O16.1, RP11-248C1.3, HOXC11, NLGN4X,
SPPL2A, ATG16L1, ACSS1, CROT, RNF6, PRSS3P2, PIGA, STK39, NBEA, PARM1, MAPK6, UBL3, FRAS1, HDLBP, SPATS2, AEN, RHBDD3, GTPBP2, SESN2, MYL12B, PROSER1, PPM1H, TSPAN3, HTR1E, INSIG2,
EIF2AK3, RP11-288C17.1, SSR4, MEI4, CTC-830E23.1, C9orf57, SEC61A1, RASGRF1, FOLH1B, RP1-241P17.4, E2F6, COG3, PEDS1-UBE2V1, SSU72P1, UST, SLC25A39, ANKRD52, DNPEP, TBL1X, RAB6D, CH507-9B2.1, SLC27A2, CYP27B1, LRPAP1, SYNGR2,
COPG1, HYOU1, PLCG1, RP11-115D7.3, HEBP1, MANBA, BRCC3, COX14, ASNSP1, RAP2C, RASL11A, ZNF98, PRELID1, BLVRB, AL356585.1, AL356585.2, P4HB, BATF, SYTL5, AK7, HOXC13, XPOT, TBC1D30, IDH2, MAGEB1,
SOX5, NOMO3, ERVMER34-1, ARMCX3, HOMER2, NBEAL2, CLC, ZNF680, SLC1A5, BTF3L4P2, TTC7A, ENPP4, GHR, PFKL, ATP2C2, SHROOM2, NOMO1, RAB5IF, CYP2J2, PNRC2, TBC1D10A, G6PD, PDIA5, AL589743.1, SYT1,
KIF3C, ABCG2, MYL6, GLYATL3, RP11-512M8.5, NOMO2, KCNMB4, PLEKHB2, SLC37A1, CDH1, TBC1D9B, ZMYND8, PTPRH, DDIT3, AP1S1, PCDHA7, FAM50A, TPT1, HUS1B, RPS2, CDRT15P10, CPNE4, B3GNT3, CCDC170, MRFAP1,
RP1-305B16.3, CHAC1, IREB2, RRM2B, LONRF2, NRBP1, LPIN2, RP11-1292F20.1, MTMR1, MANEAL, DDOST, SULT2B1, OTUB2, RP11-96C23.12, SLC35F6, ANO5, STRA13, MOAP1, FRMD7, ATP5F1B, BRINP3, IGF2R, PRR5-ARHGAP8, WDR72, COL21A1,
RAB10, AKT1, CCDC88C, PODXL2, GALNT14, SLC35B2, SPATA13, CHST8, PGAP6, SPDEF, PCDHB15, DDX23, SUPT20H, BNIP3, CTBP2, TBX2, LONP1, ZFAND3, ABCG1, GNG13, OGDH, AC240274.1, FICD, IKBKG, ENPP7P11,
AP000350.8, IL17D, CD63, RP11-1267H10.4, MAP3K8, CHST1, C1orf115, PES1, GREB1L, ZNF354A, GSKIP, STARD10, GPR143, CBS, OR6B3, EIF2B5, RPS19BP1, ACO2, DDT, EIF4G3, DEPDC5, TBK1, GAPDH, TENT5A, PPT1,
FRG1FP, ANKRD46, GRN, SEC22B, ARFGAP3, GZF1, EIPR1, STUB1, PGAM1P9, TRPM7, GPR139, HOXC6, JAK1, TMEM63B, HTR2C, RP11-760D2.9, KIAA0232, TMOD1, B4GALT4, RXYLT1, S100A16, COPS9, RP11-834C11.12, AC012512.1, KRCC1
